# KDM6A

Organism: Homo sapiens
Source: Harmonizome dataset Pathway Commons Protein-Protein Interactions
Set type: interacting protein
Association: protein-protein associations from low-throughput or high-throughput protein-protein interaction data
Measurement: association by data aggregation

lysine (K)-specific demethylase 6A. This gene is located on the X chromosome and is the corresponding locus to a Y-linked gene which encodes a tetratricopeptide repeat (TPR) protein. The encoded protein of this gene contains a JmjC-domain and catalyzes the demethylation of tri/dimethylated histone H3. Multiple alternatively spliced transcript variants have been found for this gene. [provided by RefSeq, Apr 2014] (NCBI Entrez Gene Database, 7403)

Genes (39):
- ACTB (actin beta)
- AR (androgen receptor)
- ASH2L (ASH2 like, histone lysine methyltransferase complex subunit)
- ASXL1 (ASXL transcriptional regulator 1)
- DPY30 (dpy-30 histone methyltransferase complex regulatory subunit)
- ERG (ETS transcription factor ERG)
- FOXA1 (forkhead box A1)
- GATA4 (GATA binding protein 4)
- H3-4 (H3.4 histone, cluster member)
- H3C15 (H3 clustered histone 15)
- H3C2 (H3 clustered histone 2)
- KLF4 (KLF transcription factor 4)
- KMT2A (lysine methyltransferase 2A)
- KMT2B (lysine methyltransferase 2B)
- KMT2C (lysine methyltransferase 2C)
- KMT2D (lysine methyltransferase 2D)
- MATR3 (matrin 3)
- N4BP2 (NEDD4 binding protein 2)
- NCOA6 (nuclear receptor coactivator 6)
- NKX2-5 (NK2 homeobox 5)
- PAGR1 (PAXIP1 associated glutamate rich protein 1)
- PAXIP1 (PAX interacting protein 1)
- POU5F1 (POU class 5 homeobox 1)
- PPP6R3 (protein phosphatase 6 regulatory subunit 3)
- PROSER1 (proline and serine rich 1)
- RBBP5 (RB binding protein 5, histone lysine methyltransferase complex subunit)
- SIX4 (SIX homeobox 4)
- SMAD9 (SMAD family member 9)
- SMARCA4 (SWI/SNF related BAF chromatin remodeling complex subunit ATPase 4)
- SOX2 (SRY-box transcription factor 2)
- SRF (serum response factor)
- TBX5 (T-box transcription factor 5)
- TLE1 (TLE family member 1, transcriptional corepressor)
- TP53BP1 (tumor protein p53 binding protein 1)
- UBC (ubiquitin C)
- UTY (ubiquitously transcribed tetratricopeptide repeat containing, Y-linked)
- WDR5 (WD repeat domain 5)
- WDR82 (WD repeat domain 82)
- ZNF281 (zinc finger protein 281)

Link: http://www.ncbi.nlm.nih.gov/gene/7403
